# SERPINA12

Organism: Homo sapiens
Source: Enrichr library BioPlex 2017
Set type: proteins that physically interact with the named protein or belong to its complex
Resource: http://bioplex.hms.harvard.edu/

Genes (37):
GMCL1, PTPRG, TOX4, TXNDC15, ASPH, PLK2, PLCZ1, LRP5, FTH1, ITGA2, PI4KA, FCF1, ADGRV1, SEC22C, ZSCAN12, KIAA1549, RBFOX1, MIA2, CIDEA, NONO, KIAA0319L, KIR3DS1, TCTN3, PNPT1, LAMB1,
SEZ6L2, MIA3, DENND1B, TSPAN6, CUL1, SUSD5, WDR75, VAV1, NECTIN2, CFAP298, GLYR1, ODZ3
